Organism: Homo sapiens
Source: ChEA3 tissue library, upper GI
Content: genes co-expressed with the factor in samples of this tissue

Co-expressed genes (300):
SFTPA1, RP11-147B8.4, RP11-955H22.4, RP6-149D17.1, AC074338.5, RP11-266L9.3, CTD-2140B24.4, RP11-611O2.6, RPL7P39, RP11-384L8.2, RP11-164H5.1, MAP1LC3BP1, PLA2G2E, GHSR, RAG2, VN1R7P, RP11-351O2.2, TRGVB, CAP2P1, CA15P1, RP11-12A20.13, CSNK1G2P1, PDLIM1P2, SFTPB, CTD-3199J23.6,
RP11-576C2.1, HMGB3P12, CDC42P1, SFTPA2, RP11-323I15.2, RP11-927P21.6, AC142525.1, OR10V2P, RP11-506H20.2, KRT18P15, PAICSP2, ARSFP1, OR52H1, AMMECR1LP1, AKR7A2P1, ABL2, SF3A3P1, FOXD4L6, RP3-497J21.1, SETP22, BNIP3P25, BASP1P1, PTP4A1P6, AC010900.2, GPR25,
UBE2U, RP11-451F14.1, MTCO3P2, RP3-355L5.3, RP1-182O16.2, HDC, TG, RP11-757F18.3, MTCO1P11, SNX18P9, RP11-438F14.10, HMGN1P24, RP11-791G16.5, KCNA10, PLEKHG7, ELOA3P, RP11-382D8.3, CCR3, RP11-34H11.3, RPL31P20, RP11-1021O19.2, RP11-57K17.1, PRB2, TAS2R39, CTD-2521M24.10,
NANOGP7, EIF4A1P11, AC104058.1, MSLNL, AZGP1P1, LOC440461, RP11-797H7.1, AC130360.7, SFTPC, RP11-111E14.2, KLK3, RPS20P15, RRH, RP11-174N3.4, COQ10BP2, SDCBPP1, RP11-320P11.1, TRAJ18, CDCA4P4, RP11-793H13.12, MTRNR2L10, HAUS1P3, LDHAL6FP, H2AZP1, RP4-814D15.1,
CTD-2302E22.5, OR5P2, DAZ3, RP1-224A6.8, RP11-440D17.5, RP11-974F13.5, HNRNPA3P15, RP11-307E17.9, RBMY2XP, ADAD1P2, RP11-472I20.6, HERC2P7, NANOGP2, BTF3P6, RP11-293B7.1, CDY2A, BNIP3P27, SLC22A1, SNX18P1Y, NAPSA, RP4-714D9.4, EIF5AP3, OR2A5, RP11-386I14.3, RP11-462H3.2,
AC073150.6, IGHV5-78, RP11-147K6.2, OR2A3P, RP11-579D7.8, RP11-927P21.7, RBM17P4, GTF2IP23, RP5-916O11.3, RP11-496H15.2, ESR1, RP11-481A20.4, PAPPA2, RP11-29B11.5, YBX1P4, RAB11FIP1P1, RP11-762B21.5, UBE2V1P7, CTC-455F18.3, COX5BP3, RP11-578F21.10, EIF4EBP1P1, PNPLA7, IP6K3, HMGN1P12,
AC068491.3, MORF4L1P4, RPL23AP72, RP4-614C10.1, ATP6V1G1P4, RP11-566K19.5, RAF1P1, RP3-407E4.3, RP11-122G18.7, SETP10, LMAN1L, DRD5P2, POTEJ, NPM1P29, CNN2P1, YBX1P8, DGKD, FAM90A11, CH17-64J14.6, XXBAC-B476C20.11, SLC2A3P2, VN1R81P, KRT8P26, RP11-484D2.3, CTC-527H23.1,
MTND3P2, HMGB3P27, SCGB3A1, RP11-184I16.3, AC003989.4, SCML2P2, RP11-665C16.1, RP11-17P16.2, AC018442.1, RP11-592P9.3, ATF4P1, ATF4P2, AC114812.5, NTN3, EGLN1P1, BNIP3P26, RP11-358D17.1, TAF13P2, RP11-697E2.12, HLA-W, BNIP3P24, RRM2P3, CHMP4BP1, LCN6, AP002414.1,
PSMA6P1, TMCO2, RP11-631M6.3, GSTA6P, SMG1P1, HIP1R, RP11-320J16.1, GGT3P, DBF4P1, ATP5F1CP1, NDUFB5P2, RP11-5A19.5, MTATP6P19, RP11-96O20.4, RP11-201O14.2, AC069513.1, CH507-396I9.7, NUTM2HP, DNAJB3P, RP1-102G20.4, PRELID1P3, RP11-452J6.2, RPSAP16, FBXL21P, TSSK4,
CRYZP1, RP11-615J4.4, MAPK4, RP11-642D6.1, AK3P5, INMT-MINDY4, TBC1D8, AP000322.53, CH507-396I9.3, FAM194C, FAM236A, RAB17, TCF3P1, RP11-430H12.2, DPPA2P3, RP11-468E2.6, RP11-427P5.3, SLC7A5P2, AC112229.1, SLC18A1, LRIG1, SMOC2, RP11-227D13.2, PCDHGA7, SPACA4,
SLC25A15P4, ZNF653, BNIP3P42, RP11-533K9.3, CCNJP2, OR2AO1P, MIPEPP1, OCSTAMP, RP11-346C16.2, RP11-325E5.4, ARL5AP2, PDCD5P2, RP11-413E1.2, RP11-459D22.1, RP11-1134I14.4, SLC26A6, AC012358.4, MTCO3P35, RPL7L1P2, PIK3C2G, ZNF299P, RP11-123C21.1, KRT18P37, RP1-290F12.3, IL5,
INF2, FOSL1P1, ALDH7A1P1, RP11-424M22.1, RP11-144C15.1, LZTR1, FMO5, RAB9AP1, RAB9AP3, RP11-1059L18.1, PKD1P1, PNMA6B, RP11-379K17.9, ACACB, GAPDHP16, YBX1P7, AC116050.1, MYRF, CXCR6, NBEAL2, MYBPC3, MTRNR2L6, MRPL57P3, KRT18P57, LAMTOR3P2

Transcription factor: BARHL1 (BarH like homeobox 1)
